GOBP_NEGATIVE_REGULATION_OF_BONE_MINERALIZATION
Homo sapiens, MSigDB 2026.2.Hs, GO biological process

negative regulation of bone mineralization

Exact source: GO:0030502

Members (16):
- STATH (statherin)
- TRPM4 (transient receptor potential cation channel subfamily M member 4)
- PTK2B (protein tyrosine kinase 2 beta)
- AHSG (alpha 2-HS glycoprotein)
- MIR208A (microRNA 208a)
- PTH (parathyroid hormone)
- CCL3 (C-C motif chemokine ligand 3)
- ENPP1 (ectonucleotide pyrophosphatase/phosphodiesterase 1)
- SRGN (serglycin)
- RFLNA (refilin A)
- CCR1 (C-C motif chemokine receptor 1)
- ECM1 (extracellular matrix protein 1)
- GREM1 (gremlin 1, DAN family BMP antagonist)
- BCOR (BCL6 corepressor)
- RFLNB (refilin B)
- FGF23 (fibroblast growth factor 23)
